Organism: Mus musculus (genes given as human orthologs)
Source: Harmonizome dataset JASPAR Predicted Mouse Transcription Factor Targets 2025
Set type: transcription factor
Association: target gene-transcription factor associations predicted using known transcription factor binding site motifs
Measurement: association by computational motif search

Genes (2500):
SPIN2B, ZNF34, PRAMEF7, VN1R5, OR4C15, OR8K3, OR5P2, PRL, IFNA7, SYCP3, OR4A16, TAS2R14, CLDN34, MRGPRX1, OR5B3, DEFA6, ALYREF, OR8G5, SLC22A9, EIF1AY, OR2AG2, RBMY1D, OR5H15, OR8H3, SSX4B,
SPOP, OR7G2, SERPINB9, CWC22, MSANTD5, OR14C36, HSD3B1, TAS2R10, PCDHB5, OR10AG1, OR4B1, KLRC1, MRPL32, CSTA, OR5T2, PSMA2, AADACL4, SIRPB1, OR5AL1, OR4C46, OR14A2, OR5AC2, H2AL3, OR4D10, RPL29,
PCDHA4, KRTAP4-3, OR8D2, SERPINB3, OR7E24, OR5D3, KLK1, CHIA, CYP4F12, NLRP4, VN1R4, LY6S, KRTAP4-5, OR5W2, ZNF429, ENDOD1, CYP3A5, TAAR8, OR2A14, SULT2A1, OR4C12, PRSS2, PCDHA9, OR10Q1, OR5M9,
PCDHB4, OR2T5, SPAG16, TENM4, OR5K4, ENTPD4, CYP4B1, OR56A3, OR51F1, OR5D18, OR7A17, PRSS27, CYLC1, SSR2, OR6C70, RINT1, SLCO1A2, GP6, CLEC2D, PAM16, FPR2, APOBEC2, TRIM5, OR7D4, ABCC9,
OR7G1, HAVCR1, DEFB110, RAB4A-AS1, OR2A1, C1QTNF1, OAS1, MNDA, ZNF233, OR5L1, OR4K15, KLRB1, NAT8, ZNF775, CCL21, LPA, ZNF845, SERPINA3, AKAP14, PP2D1, CCDC170, ADH7, OR4C16, KHDC1L, CAPZA1,
CRISP3, TRIM58, OR52N2, PLSCR1, OR4F17, CES2, OR5D14, OR10X1, TAS2R13, OR11H7, OR2AJ1, OR2Y1, APOL3, OR4C11, SUSD6, RGS18, NLRP9, CPSF6, BPNT1, OR6C2, OR5M1, CD163, OR6C1, REG1B, TRIM10,
GLO1, H2AB2, MC2R, RAB18, OR2V2, H2BC13, OR5M11, FAXDC2, BCL2A1, PHF11, CDC5L, OR5K3, COPS2, GRM5, RNASE3, ZNF780A, OR5AN1, OR4S2, SHCBP1, ERMAP, OR10W1, OR2AK2, MAGEC3, OR10G6, H4C15,
OR8U3, TREML2, DEFB107A, PMEL, OR4A47, EIF4A3, BACE1, FAM117B, SNCA, BBS1, GSDMC, OR10D3, OR8D1, TCP10L, FOXN3, RLIG1, OR2K2, DMTF1, POTEA, OR9I1, KRTAP10-11, TMEM212, CLEC10A, LRRC19, GZMB,
PCDHGA7, ASDURF, GBP6, SMOX, HNMT, STEEP1, ANXA10, TMT1A, LUM, HEBP1, FAM234B, COPS3, MMP12, UQCRC1, DNAH7, PSMD14, CDH19, GRAMD1C, CLEC4C, MMP27, GGT5, LGI2, UGT2A3, OR10A3, OR8B3,
OR2W1, ANKRD37, ANKRD44, SLFN12L, OR2AP1, MYO1E, ANG, OR2H1, SLC25A38, OR5K2, MAPK14, BAAT, SLC48A1, SOAT1, IFIT3, TENT5D, JARID2, UGT2A1, SHOC1, RFXANK, OR4L1, MS4A6A, PRSS57, ADAM20, DYNLT1,
OR5T3, OR52A5, OR9K2, C1S, KRTAP13-3, GTF2IRD2B, SERPINB11, OR56B1, OR1B1, OR6C76, LPIN2, OR4F29, RNF113A, TAS2R46, RAET1E, SP8, OR5B12, DEFB116, FANCL, UGT1A6, OR11G2, LY6G5C, PCDHA5, SPATA31F1, ASZ1,
SERPINI2, FBXW12, SLC60A2, ARHGAP36, BBS9, MAD1L1, NUDT1, OR5M3, OR52N4, NEK9, DDX56, ITGAX, ELL2, CNGA1, OR8K5, RASA4B, TGM4, SLC10A2, SLC26A8, AGXT, GLIPR1L1, H2AC4, LINC02610, DDX18, OR13C3,
NIPSNAP3A, MTMR6, OR8A1, PRR23B, MRPS35, JCHAIN, SULT1B1, STK24, LDLR, ASIC5, OR4C45, CLEC16A, OR6C6, TRAT1, OR8G3, FAIM, ZNF724, CYP4F2, SYNGR1, ST20-MTHFS, MUSK, OR6K2, IMPG1, TFEC, NSFL1C,
ATF4, TMEM45A, SMIM40, KCTD1, LIPT2, RETNLB, ZNF561, OR51I1, CEP128, OR10G9, SRP54, MAGEA10, PYROXD1, FYN, S100A9, IL13RA2, TIMM9, PCDHGA8, OR2A25, DUSP28, GP2, MPG, PTH2R, MARCKS, RAB38,
BCL11B, PHYHIPL, RHOG, GTF2H2C, OR9H1, PPT1, NBAS, OR10S1, EPC1, VPS41, BOD1L2, SPINK5, MSTN, CPVL, DAW1, ZKSCAN1, IRGM, AP4S1, SH2D1B, CDC25A, TMEM260, TRIM43B, RASGRF2, OR8I2, PGAP1,
GLYAT, NT5C3A, DDO, PLXNA2, OR11H4, POLE2, MLYCD, CPAMD8, OR4X2, IPMK, CSMD3, LYG2, CLEC9A, ACSM3, OR10G3, PPP1CB, OXNAD1, PIGU, OR5AS1, MUC15, PDSS1, RNFT2, SPRING1, CDC42SE1, RASAL3,
MUC20, PCDHA2, OR2T35, TMEM35B, GPR18, OR52E6, ETNPPL, CAV3, UGT2A2, CDCA8, PCDHA8, MDFIC2, KLKB1, PIN4, SMIM31, ZPLD1, DKK1, SLC6A5, RPL27A, STX8, COX7B2, TMEM232, CEP78, PLPP3, OR6F1,
HDAC9, GLRA3, SPAM1, TDO2, SAMD9L, RPS6KA5, RTL3, MMP1, UGT3A2, PTP4A1, OR4K5, OR52K2, AQP4, OR2T1, PLSCR5, TEFM, MAGEB16, DTD2, DMD, SOX6, ZC3HC1, IL36RN, POLR1B, OR52E4, PCDHA3,
GINS3, RLBP1, MGAM2, SLC6A2, SLC6A20, PRODH2, OR7G3, TSHB, RPS19BP1, MAPRE2, OR1S2, HNRNPH2, DRC9, PCDHB16, GBP2, SLX4, SLC9C2, CRISP1, SREK1IP1, CES1, KRR1, CXCL3, AKR1B10, AP3B2, TAS2R42,
OR10AD1, B3GALT2, TP53RK, OR13C8, FAM156A, ADGRF4, MINDY4B, OR6C65, OPRM1, MS4A5, BRINP3, CXCL10, SLC25A30, TLR7, CELA3A, FMO4, YIPF4, CEACAM21, CUL5, KCNH8, SERPINB6, GALK2, CCT4, SELENBP1, OR4D5,
POC5, DHRS7C, COLEC12, JAGN1, PZP, ADAR, ATG4A, LYG1, OR4E1, PCDHB12, TNFRSF11B, PI4K2B, NANOS2, CD209, CNOT10, CLCA4, GIMAP1, SRFBP1, CDH15, STYX, CHAC2, CABS1, OR2A4, KIF24, KIAA0586,
OR1A2, CD300LF, NMT1, OTUD6B, SCN3A, RMND1, DCPH1, NCKAP5, SMPDL3A, MAGEB6, TTC23, ADCY8, RWDD3, CEP152, PDGFRA, CCDC181, STK25, XBP1, TLR4, HIPK4, SPINK14, HCAR3, OR5P3, CDH20, SAMSN1,
DDX47, TM4SF4, RPL28, OR56A4, TAC3, SPATA46, MFN1, EXOSC4, ERMARD, XRCC6, OR4P4, L3MBTL1, CDH10, CLRN2, ZNF750, PLPPR2, KIAA1958, SCG2, TMEM213, TMPRSS7, ADGRG4, TMED2, TPST2, WDR70, HOOK2,
MYO5B, OR5C1, CLINT1, SFT2D1, MLKL, PNKD, POLN, HAUS3, PLSCR4, GOLGA4, OR9G9, HMOX2, EME1, VAPB, OR13G1, DCAF11, RSBN1, HIF1AN, ERP27, PPID, EPHA3, MAGIX, MTERF2, PRPF40B, RPGRIP1L,
FTO, GTF2F2, SQOR, TMEM167A, MS4A8, CFHR1, SULT6B1, PKD2L2, MAGEB18, NT5C1B-RDH14, MAP2K5-DT, SLCO1B1, DCAF8, MICA, DEFB136, SELENON, CDK18, IFI35, HTR3B, SULT1E1, TTLL1, MED19, GALNT5, GJD2, OR51B4,
NHLH2, CCDC106, ZNF865, CHGA, PSMA8, MRPL35, UBR3, ANKRD31, DRC8, OR56B2, CXADR, EPS8, DYTN, GMNC, SERPINB10, TMEM192, HBE1, OR10H2, KLHDC8B, CYFIP1, DMAC2, H3Y2, PPP1R12A, YTHDC2, OR10V1,
IMMP2L, TSLP, DNAH6, DCAF17, IDH3A, KTI12, MAP6, CD59, GJD4, GPN1, TOP1, PARD6G, OR4K2, OR2T7, EDRF1, SRSF1, MSR1, IFI44L, GAL3ST3, BMP5, OR2D3, CCNH, ACYP2, TOMM20L, OR8K1,
ALDH3A1, NEU4, SLC29A1, ASTL, SGCB, PCDHGB7, HAS2, BUD13, ADAM17, EPGN, PRPF3, ALPK1, OR13A1, DACH2, FAM50B, MPC1L, OR10A2, RPLP1, MEF2C, FANCC, NEDD1, PREPL, MRPL41, H2BC4, SLC35D4,
TRIM6-TRIM34, A2M, B4GALT7, VDR, CETN2, NSDHL, ZNF212, RNASET2, ZKSCAN4, OR4D2, SERPIND1, HDHD3, ECI2, SPAG6, STRC, ARHGAP29, OR2T6, OR51G1, FUNDC2, NDUFB1, IFT81, CCDC73, AQR, SLC5A10, TBCE,
SYSRN, LARP4, HSD17B4, ZNF274, ISOC2, SLC38A1, METTL21C, CCDC172, RXFP1, AURKB, RORA, GATB, SMIM15, WDR43, RBM25, CDCA7L, SENP7, PRR18, PGLYRP1, ARB2A, HMMR, SEC24C, ZFP82, AFAP1, DPPA3,
FLACC1, CABIN1, ZSCAN25, RDH16, TMPRSS11E, CHAF1A, GFRAL, OR2A12, SEPTIN14, NFKBIZ, KRTAP3-3, MGP, IL33R, FOXK1, DSPP, RAB3GAP1, CNGB3, MPZ, CNIH1, ZNF383, EML6, ERFE, NKAP, FER, LSMEM1,
SEC61A2, SPATA4, VRK3, CD36, BORCS8, DHX32, DSCAM, RHBDF2, DDIT4L, MYBPC1, FAM151B, CABCOCO1, SLC35B2, ZNF541, ZBBX, TECRL, SPATA31H1, GEMIN6, LRR1, DRC11L, POT1, ST8SIA3, COX16, ABCG2, ASCL3,
NRAS, PLIN4, CNOT7, OR2W3, PTRH2, DOT1L, RAMAC, ALG13, COL3A1, MOGAT1, NDUFA12, CORT, RNPC3, ATAD1, PHGDH, DTYMK, OR1J1, PLA2G12A, RFK, FNDC9, JCAD, SAMD3, OR51B6, KDM4C, ANO2,
TRUB1, SLITRK1, OR51V1, STAP1, AGA, TRIM26, MAGEB5, TRPM8, HJURP, KLHL6, FBXO17, LATS2, LYRM2, LNX1, GATA4, FGF13, KNG1, GGA2, FGL2, PSD3, DPPA4, ZCCHC2, FRAT1, ACTBL2, ADAT3,
CCL27, EPYC, VWA5A, FNBP4, EHBP1, OR6C75, CDCP2, SCIN, NLRP14, MED12, IRAG2, RMDN2, CTAG1B, FPGT-TNNI3K, ACAD10, MRO, LRRC9, ACTRT1, FMO1, PRRG4, MRPL9, TAMM41, ITM2C, ANKS4B, SERPINB2,
ERRFI1, ZNF239, CARMIL3, ZFP57, SMCO1, MDC1, CDADC1, TP63, MANBAL, KRTAP4-12, FSCB, GPR22, PMP22, TMPRSS11F, TRIM16, DCAF7, CASC3, CATSPERT, CTXN2, LRRC10, NBDY, RNF128, FSHB, TMPRSS15, IL17D,
UBR7, GON7, P2RY14, FANCI, CD53, OR52B2, OPLAH, M6PR, PCYT1B, XPO6, CCDC198, TAFA1, CCDC107, HAO1, KCNE1, ALKAL1, DNTT, SOCS6, NFXL1, OR2L13, OR4F15, POFUT3, LAMA2, CERS1, E2F2,
SLC25A42, PCDHGB5, MRE11, CDK14, DTD1, FAXC, USP18, OR8U1, ENAM, CA10, CCDC59, OR3A1, MAT2B, GCFC2, IKZF2, LMAN1, HENMT1, GPLD1, MEDAG, SKIDA1, CNBD2, FCER2, LCOR, ARHGEF7, TRPC6,
CASP1, TAF1B, OR9G4, PCDHB2, OLR1, DPP8, IFIT1B, GABRG2, UBALD2, DCX, SDHAF4, TMEFF2, SCN4A, PPP1R2B, TET3, NUTM2F, PCDHGA5, MTRR, BRMS1L, ARL8B, SGK1, TCP1, GLIPR1L2, EIF3F, CWF19L2,
DPY30, MTCL3, ANGPTL3, ZBTB12, A1CF, PAX9, SKA1, MTFMT, VPS25, SLC22A14, TMX2, SP5, OR2F2, DPP10, PCDHB6, ATOH7, SIRT5, OLFM4, OR5I1, OR56B4, SYP, SIMC1, IL34, WDR44, SH3BGRL,
YIF1B, M1AP, RADX, NUP35, ZNF804A, HMGXB4, APOBEC4, MPPE1, OR51F2, OVGP1, SLC9B2, UTP15, ANKRA2, OR2J2, CFAP107, PRPF8, ABCD4, PDE6C, MRPL16, AHSP, GRK2, CNTN3, TBPL2, PFAS, KIF2A,
CYLC2, TP53, MTM1, LY6G5B, SLC35A2, TMEM126A, SULF1, TGFBRAP1, SVIL, CATSPERE, ZNF22, ASPA, ABCA8, NDC1, GPR141, CIROZ, CCNDBP1, HBS1L, BTLA, DCBLD1, ACE2, CAVIN2, HSD17B3, RDH8, TEPSIN,
NDUFAF8, IL10, PMCH, CIMIP1, PCDHGC3, PHEX, PLEKHA8, MRPL11, COLQ, TGM7, FDCSP, TLR8, MMP9, KBTBD7, PCLAF, MTFR2, ERMN, PCDHGA4, CLIC6, DDX54, RITA1, BPIFC, SPPL2A, TM4SF19, SPINK9,
MOCS1, CLEC12B, SFMBT2, ALDH1A1, SPINT4, PLIN1, XPOT, GATAD1, MRNIP, SAP130, ERAP1, PHTF1, WFDC11, AFF4, PIBF1, KDM2B, FRMD3, DPT, LIMS2, STOML3, IREB2, PBDC1, PARPBP, NUP37, CXXC1,
COX17, AMTN, OR4C3, TAF7, RNF212, BUB1, IFI44, NTN1, RBIS, PLPPR3, IFNB1, FAM170A, DCTN4, C5, SRL, ZCWPW2, CKAP2, LYVE1, AZIN2, POLR1A, CLDN10, LCN8, DAPL1, SCN2A, TMCO6,
LMF1, ABAT, SEC23IP, GUCA1B, POLR1F, ABCB5, GLTPD2, GPM6B, HSPE1, TERF2, CLHC1, RRAD, BRIX1, DEFB130B, TMEM128, DYNLRB1, SLCO6A1, KCNMB3, OR6X1, DHX29, MTREX, FCHSD2, FBXO47, PML, TBC1D7,
MKNK2, RPL35A, SPARC, MICU1, ESR1, FBXW2, OR12D3, RARB, ERICH5, EXOC1, IBSP, CTSK, IRF2BP1, TOP2A, ACTR5, PRDX5, ASXL2, CPXCR1, TAGAP, THOC2, HUWE1, KLK13, CKLF, TUT7, CAPN13,
AREG, IDI2, ZNF334, DRGX, PPP1R3G, CALB1, GPR87, HORMAD2, CCT6A, PSPH, DKK4, NUS1, NTRK3, RAB36, ZC3H15, PLPP1, BEND6, ENKUR, PFKFB4, XIAP, PCDHGB1, HCLS1, SUN1, ATG4B, VPS72,
PHOX2B, METTL8, MIB1, PCDHGA11, KRT20, KLRD1, CPLANE2, RERE, ATP6V0A1, ISCA1, AICDA, SLC39A12, FABP2, SLC4A10, DEFB135, STRIT1, FAM9B, TFAP2D, ARG2, DNASE2B, PTPRQ, ARHGAP28, MIURF, CCNYL1, SLC43A1,
CDIN1, RPS6KA6, CHCHD1, ZDHHC18, HOXA2, FYTTD1, IGFL4, PLA1A, ADD3, BCLAF1, TRIM31, HSPA12B, SLC6A18, PEX2, RMP64, ZNF519, SPATA31G1, TAF4B, CNTNAP2, PCDHB1, PDZD11, CTBS, CCDC57, ATP6V0B, ITFG2,
INPP4A, JSRP1, ADORA3, TMIGD3, SLC38A5, PYGB, C1QTNF5, ING3, KBTBD12, TRMT10C, PLK4, AKNAD1, CEP135, SIGLECL1, ITGAD, PIGG, TMX1, EXOG, MTDH, TRAP1, PPP2CB, ANKRD22, SCAMP2, CCNC, ANGPTL1,
F9, PCSK1N, RGSL1, RMI2, ZNF146, TOM1, GOLGA8G, IL2, SPATA17, NMD3, FAM171B, TRIM60, TRIM61, NDN, DUSP19, DUSP21, RBM11, PIAS3, TBX22, G6PC1, GSTM3, ELAC1, PPP1R15B, CSRP1, CASK,
KRTAP13-2, PAPPA, CHAMP1, ATP6V1C1, S100A2, E2F4, TEX13D, AASDHPPT, ASB11, SPINK13, H2BC1, SCYL3, CYP2A7, COX6B1, RPL38, BPI, TRAPPC13, SHLD3, RTCA, ARHGAP9, GRIPAP1, ZNF189, MRPL50, AGTPBP1, NAA35,
DNAH8, IGSF1, GZMK, ZNF121, LCE5A, DPP6, SETD6, TSC1, PATE3, USP48, COMMD3, HEXA, SND1, TRMU, MRPL4, DEFB105B, ATIC, CDKAL1, CTSE, MSRB2, KCTD4, AKT2, GOSR2, OR4A15, KRTAP3-1,
SLC25A14, CXCL6, MTURN, DUX4, HAO2, SPARCL1, IL6ST-DT, CROT, TCL1B, LIN7C, VPREB1, MRPS2, TRPV2, PCDH10, UQCRH, SPTLC3, SLC9A3, PUM1, RUNX2, VAMP4, CD28, VWF, TPST1, ROS1, FHIP2A,
GINM1, TSPOAP1, MYH8, FUCA2, ARAF, APOOL, SERPINA7, CREBZF, SRSF10, SNX16, NIPSNAP2, BEND3, RNASEH1, ZMYM5, SPINK7, BUB3, SPG11, TPP2, WASHC4, PDPR, NUCB2, NXT2, TNFRSF11A, ARFGAP1, CRTC1,
CCDC17, CUL2, NEIL3, LRIT2, ECD, FAM149B1, GSC, FBXO34, RPLP2, NLRP5, RIMOC1, SNX15, REXO4, TMEM63C, CD247, SYN3, AGR2, NT5M, HSF2, OR4N5, KGD4, CCNB3, ADCK5, CCDC74A, PTPRB,
TACO1, XRN1, LTBP1, CLEC6A, STK40, ANAPC5, ATG4C, PALLD, MPLKIP, CDC7, FANCA, TUBGCP5, UBE2Q2, PRORP, ALAS2, CA1, RRS1, COL25A1, CHRNA5, FBF1, RPAP1, EIF2B2, NADK2, ANXA13, NUTF2,
BCO2, MMD, PRSS58, TAL1, ALDH3B2, SPTSSB, MEPE, CCR9, SMIM13, FAM90A19, SMTN, MRPS10, GCNT1, PCDHB9, PPP2R2B, ATP6V1H, PPAN-P2RY11, TULP2, MTMR9, TMEM236, PGC, BOLA3, HCFC2, RNASE7, EMC2,
TMEM207, ATP1B4, ENPP3, OR52E5, UGT1A7, PIK3C2G, GBP4, DOCK7, DYNC2LI1, WDR20, CENPC, UBP1, TM9SF4, KIAA0408, PLPP5, MED28, MTERF4, SPICE1, RPS16, NUCKS1, TES, IFT74, SPATA31A1, CACNG3, ASPN,
FDFT1, OR6C3, OR6C74, AXDND1, QRFPR, KIR2DL4, TASP1, SH3D19, TNN, OR1Q1, NAMPT, OPN5, CFAP20DC, SLC12A6, ADAM2, TRIM2, ATP6V0D2, CFAP126, PSEN2, PFN4, ABTB3, GAST, LGI4, NRDC, LRTM3,
TLE3, IL33, USP21, TWF1, TAFA2, SCAMP4, VPS45, WTAP, NARS1, PRR27, PCBD1, ATG2A, TTR, ATP6V1G3, GEMIN5, IFRD1, CLTA, MORC3, SRRM3, HS3ST2, NEUROD4, ATP6V1B2, SAP18, SGCZ, CISH,
KIF3C, IGIP, S100G, CAPSL, LZTR1, RBMXL1, CD79A, CNTLN, HOOK3, FAM177A1, HDAC8, LSM4, GPR174, FABP6, IFNAR2, MTPAP, ATG16L1, SLC9B1, NALCN, CEACAM18, ZNF317, MTMR2, SPATA7, KLHL8, DCAKD,
NECAP1, RFC2, MYOF, PCDHAC2, HEPACAM2, LSM10, MBD3L5, CCDC188, DCLK2, TIMM17A, JPT2, AS3MT, SUPT16H, NPB, PIGB, DSEL, PKIG, TNK2, DNAJA1, TMEM106B, COX7A2L, CYB5B, CD40LG, PTPRZ1, PPY,
NIN, LIPM, MED23, TMCO2, KLRK1, BCL6, TJAP1, SHLD2, ZKSCAN5, POC1A, TSPAN33, NME7, ARL13B, ZSWIM8, OR5BS1, NEK4, SLC9A4, ABCB7, TRMT9B, HCK, ZNF397, IQCJ, CXCR1, ATG10, GNG3,
TBC1D31, LRRTM4, PRR14, DYNLT2, TCHHL1, LIPH, BRDT, FNDC8, PRLR, RNASE4, PRPS1L1, SSBP1, TMEM97, RBM44, DHX8, KRT28, HORMAD1, OR5D16, FBXO7, OR51A7, AKAP17A, CATSPER4, MICU3, FAM111A, PSMB1,
AGTR1, AP5M1, PLAA, MYRFL, SMNDC1, PRRC1, ADAMTS9, FMR1NB, COX5A, OR52J3, SNTB2, EXOSC1, TMPO, GALM, UBAP1, LARP7, ACACA, TADA2A, PPM1K, SLC17A3, OR5F1, TCAIM, CACNA1A, PRPF6, PPP1R3A,
DCTN3, DESI2, KTN1, PPIF, RNLS, TRIML2, BDH1, TIMM10B, SENP2, OSTC, IL17RD, CD300LB, SLC37A4, VEGFD, CPNE2, AARS2, OCM, ALDH7A1, HES2, TMSB4Y, OR51L1, TMEM255B, RBM22, DIPK1C, ERCC3,
KRTAP1-4, LUZP2, KLK12, TMOD1, OOSP2, ZNF638, GPR183, SPATA31D4, TMIGD1, CEP295, SLC35F6, MEP1B, ABCC12, PNO1, PUS7, BORA, FUT8, ANKRD54, GPX6, VXN, GFAP, SCN8A, DNAJC14, FBXL5, STK4,
KDELR2, L3MBTL3, ASB17, LYSMD3, CRKL, PRR32, MASTL, LRIF1, RPN2, QTRT2, HDHD5, ZIC3, MRPS21, B4GALT3, C1QL2, SEMA3A, HOXB6, PHYH, TAF8, TRABD, SLC38A11, CNOT11, ELL3, RPL15, OR1J4,
YPEL1, PLA2G4C, NPY1R, ATP11C, MVD, ANKRD49, PRPF39, SUB1, RSL1D1, TRIM7, WRAP53, LYNX1, HSD17B7, TMEM225, XRCC4, OR6K6, NRBP1, NFIA, NANS, ZNF213, METTL25, OPN1MW3, CFAP157, DOCK8, ARAP2,
PPP1CA, ABL1, CFI, REPS1, MED6, RTRAF, DSG1, GPR52, SLC28A1, FUCA1, ZNF384, PTDSS2, POMK, TULP3, SRPK1, CALCOCO1, PPIP5K1, INSIG2, TGIF2LY, BLZF1, LMTK2, TRIM69, CYCS, GNA15, GPR83,
DDB2, NFKBIE, MILR1, EIF2D, KIF13B, PCDHB15, ABCF3, NDUFAF1, ALDH4A1, PARP9, ZBTB11, MAP3K4, OR5A1, CCDC33, BPHL, API5, OTX2, FBXO43, PCGF1, UNK, GCNT3, GPRC6A, ARL2BP, MBIP, SCPEP1,
TMBIM1, CLPTM1L, KLHDC1, XRCC5, C4BPA, HTR2C, ADAM7, SLC25A17, PUM3, SFMBT1, PTER, ELOVL6, FAM222B, SELENOI, TNFAIP6, LYPLA1, TNR, ODAD2, CADM1, FOXL1, ABHD10, DNAJC5G, DHTKD1, CDH12, AP2M1,
ORMDL2, NWD2, STEAP4, MAPK3, SAYSD1, GBA1, HAL, KRT15, EIF2AK4, CIRBP, SPDYE21, CNTF, DPM3, OTOA, HTR2B, GPRC5D, DERL1, RRH, H2BW1, MIER1, TAF2, IL1RAP, BTG4, CFH, TMEM263,
HTR2A, STAT2, VLDLR, PCDHB3, SCN10A, CRNN, PGCKA1, PRNP, ECT2, ZC3H14, RPS27A, ZNF358, ARID3B, IQUB, CALHM5, PRPSAP1, SLC11A2, SERINC2, CBR4, AIFM3, RIPK2, DDI2, NEDD9, MOSPD2, TSPAN6,
OR6N2, TAS2R7, L3MBTL4, GART, RREB1, CAMK1G, NPS, DAD1, CYP11A1, BTBD3, SNX11, COMMD10, OR8B12, KLHL7, MT3, OR10Z1, ATP13A3, ZNF414, CCDC62, TMPPE, GLB1, MCOLN1, THAP2, RXRG, ABRAXAS1,
SMARCA4, TUSC3, N4BP2, TESPA1, GET1, RASL11A, EEF2K, ANKRD13C, CRACD, CPNE4, ACSM1, N4BP2L2, BRI3BP, BACC1, RMDN1, ASAH2, TMEM74, COPS8, CTNNB1, PABIR3, ERGIC3, VWC2L, GGCX, ABI2, PDXDC1,
SLC12A1, F8, PDZRN4, FRMPD4, SRPK2, DBF4, CAPZA2, PRDM14, HELB, SERPINA2, COX7A2, PPP1R2C, TAF5, F2RL2, DHDH, DUSP6, ZNF426, TRDMT1, PNPO, TTL, CCDC3, RB1CC1, OR10C1, CD300LG, CD38,
AADACL3, PIK3C3, HEY2, NR0B1, NAA20, PLA2G2A, PCDHAC1, CPQ, ZFAND1, RHOT2, ARFIP1, ACSL6, TYSND1, TFAM, OR13D1, PAQR8, MRPS6, CHD9NB, ARL9, RNF20, PCLO, DNAJC6, EFCAB14, TKTL1, PMS1,
ENO4, HSPA12A, DSG4, BFAR, POLR2M, PTGS2, A4GNT, SLCO1C1, CDC45, RPL3, LHX9, OR2A5, MID1IP1, OR52E2, ITGA6, FAM107B, PKN1, NAPRT, MTHFD2, FBLIM1, RSPH3, AGMO, FCER1A, PLCD4, NBR1,
ZZZ3, PDHX, PIGK, SPAG5, WDR37, SERPINB1, AURKAIP1, CLK4, ZC2HC1B, GDPD4, CMC1, KIF4B, GPR85, GP5, RAP2B, NUAK2, FAM216B, ABHD11, A1BG, H1-2, PLA2G1B, NOP14, GRK4, CRLF2, RPP14,
HTD2, SLC19A1, BPIFA3, TLR1, ZNHIT3, PELI2, PHLDB2, RUBCN, PPIG, SMARCAD1, SPMIP11, PPIH, CLN8, HMGCS1, OSTN, SLC28A2, ITGA10, SNAPC1, YTHDC1, UGCG, TBC1D9, STK39, PLET1, ZCCHC7, IKZF1,
IQCF1, TREM2, SLC34A2, ATRN, DNAAF9, RAD18, FGF10, RAB1A, C1QTNF3, CSTF2T, AWAT2, TMEM52, ANKRD61, EDAR, OR10H3, DST, SYCP2, OR4D6, FAM53A, SLPI, MFF, SDCBP, ABCB1, ZBTB22, TAPBP,
FAM240B, SLC22A16, ZNF791, LIG4, ABHD13, GNPNAT1, MND1, PSPN, ITSN2, DEFB132, RNASE12, TNMD, GUF1, GPR149, MGAT4D, GRAPL, AKR1D1, SYNJ2BP, SYNE2, OLFML2B, CFAP52, ETFRF1, DNAI7, TTC17, GARIN2,
GARRE1, USP7, ADH1B, OR6K3, SMIM30, QSOX2, GOLT1A, BOLA2B, KLK6, ZNF25, PTGR2, NUTM1, GALNT2, UBE2A, PRKCSH, CTRB1, ACTL9, MAP2K7, HMG20A, OR8J3, PJVK, ACKR2, H2AP, YBX3, LYPD3,
SERPINB13, KRTAP24-1, DPH5, TXNL4B, DHX38, POPDC1, OR10P1, ZNF558, NEURL4, HSD17B14, LRRC59, MYBBP1A, WFDC2, DRP2, INTS2, EIF2B3, KDM4D, CWC15, FAM174B, FDXACB1, NRDE2, EXTL2, SLC30A7, CYP17A1, ALKBH1,
SLIRP, NEUROD2, CLNS1A, PLG, DTWD2, ARL6, ALDOB, PPA2, PLPPR5, ZNF536, MAJIN, AP4E1, AGR3, SUPT3H, ARPC1B, ZNF652, METTL2B, ENTHD1, AKR1E2, SPACDR, TSR2, BTF3L4, ZC3H13, H1-3, AGTR2,
WDR33, ZNF420, GRID2IP, OR1N1, DLC1, IP6K1, PSMB4, STC1, KLB, SUN3, MZB1, TMEM62, MRPL1, PXT1, POU2AF3, MBLAC1, IGFN1, RNF6, CABLES1, CBLL1, RPE65, DFFA, YPEL3, RCAN1, FAT1,
NPHP1, AUH, PPIL4, OGFRL1, STIMATE, B3GNT5, DRC7, KPNA1, POPDC3, CT45A10, UCHL3, HMGCLL1, FBN1, HOPX, KANSL1, LGALS3, ERO1B, TENT4B, WSCD1, ELOVL5, ATP10B, DRG2, KLHL41, LAMP5, SPTLC1,
PUDP, TPPP2, EMC3, FANCD2, SLC25A5, GJE1, YAE1, LRRC41, STK31, KPLCE, PSMD4, ASTE1, PHKA2, LENG1, NOXRED1, SLC1A7, GIMAP4, HESX1, NOX3, LMOD3, IQCF6, SHMT2, PM20D1, BBOX1, CAPNS2,
SRMS, CRPPA, STIM2, SKAP1, MALSU1, TGIF1, ATP13A4, RPTN, CASP12, OR52R1, CDHR4, GPR34, TEP1, ABHD14A, ABHD14B, TBATA, ERVFRD-1, ST7L, PARG, TIMM23B, FOXO4, ATG5, AMIGO2, PCED1B, TMEM131,
TCEANC, MFAP5, ATOH1, OPTN, PHF6, SWT1, TRMT1L, NF2, SWI5, TSPAN7, RAG2, GPR107, CS, UBXN2A, KCNJ13, ZW10, GNPDA2, NME6, P2RY12, HELT, SCARB2, TSPYL4, TMEM38B, IPO9, ARTN,
MSRA, CYP2R1, BMP2K, CPSF7, KNSTRN, HNRNPA1, DCTN2, SRI, USP9Y, TPGS1, CERKL, NEUROD1, MED11, GPR180, ORM2, PLEKHS1, BEAN1, IL3, RHAG, CCKAR, TFRC, ASPSCR1, CLEC4M, LYSMD2, PCDHGA9,
MSN, NICN1, TNIK, TTC3, IL18, CHRM2, TUBA3C, DGKB, GIPR, NATD1, DCTD, MEIOC, ELAVL4, HEMK2, BSPH1, KREMEN1, KCNH1, GRPR, OGN, ZNF250, AFM, TSPAN32, FOXC2, ARSI, CLDN8,
AVL9, CCDC169, FGD1, SLC35H1, PYGL, TFEB, AHCYL2, ERCC5, SELENOT, CBR1, ZC3H7B, MOB1B, KDF1, ZNF260, LPAR4, GEMIN2, SNRNP27, RASL12, CWC25, NES, CDR2, WDR91, CTNNBL1, SEC62, SLC35A5,
SPCS3, MCC, ADAM10, SLC26A3, CYB5A, ABHD16A, TEX51, CST9L, OLIG3, RGS21, YARS2, CELA2A, LAPTM4A, HYAL4, LURAP1L, APBA3, MRPL54, MKRN2, SGPP2, PCK1, SNRPD2, WDR36, ARHGAP6, MEFV, BNIP3L,
ANGPTL7, CETN3, IQCB1, KCNK15, MRPL45, RPL3L, SCFD1, SPAG17, PLD2, PRDM8, SFSWAP, HSBP1L1, MTERF1, KRT26, ARPC2, ANKRD35, MIS18A, SPINK1, TNFSF4, ANTXR1, SPDL1, TSACC, CCT3, ACP3, REC114,
CBY2, STOX2, CRYBB2, CDH9, RHBDD2, SEPTIN6, CCDC14, PXDN, TEC, CUEDC2, GEN1, ETFB, PECAM1, CTPS2, AARS1, RBM41, PPP1R16A, MMGT1, LOC107987479, DDX19A, OR1M1, OTOGL, PRIM1, DYNLT2B, LGALS4,
SLC4A1AP, CKAP5, USH2A, SOWAHD, DNMT3B, TTC1, EPHX4, BHMT, SDHD, COLEC10, BCLAF3, SKP1, MLANA, VKORC1, CCP110, TFAP2B, IGSF11, PSKH1, PIK3R4, PRX, MMP3, SNRPA, ATP23, TRAPPC3L, IFT52

Gene set: Hmx2
H6 family homeobox 2. The protein encoded by this gene is a member of the NKL homeobox family of transcription factors. Members in this family are of ancient origin and play an important role in organ development during embryogenesis. A related mouse protein plays a role in patterning of inner ear structures. In humans, variations in a region containing this gene have been associated with inner ear malformations, vestibular dysfunction, and hearing loss. [provided by RefSeq, Aug 2012] (NCBI Entrez Gene Database, 3167)
Link: https://ncbi.nlm.nih.gov/gene/15372
